Organism: Homo sapiens
Source: Enrichr library Rummagene signatures
Set type: gene sets mined from supplementary tables of open-access papers
Resource: https://rummagene.com/

Labelled up (15):
C1S NRCAM NRP1 ALDH1A1 NAGLU TPP1 S100A4 GSTP1 APOE HEXA SERPINF1 SPP1 BCHE SERPINE1 AGRN

Set: PMC7413421-pone.0237222.s002.xlsx-Up E-Alternate ID
Study: PMC7413421
